# PD226494

Organism: Homo sapiens
Source: Probes & Drugs

Targets (11):
- KDM4E (lysine demethylase 4E): biochemical pActivity 4.45
- MAPT (microtubule associated protein tau): biochemical pActivity 4.4
- ALDH1A1 (aldehyde dehydrogenase 1 family member A1): biochemical pActivity 4.6
- NPSR1 (neuropeptide S receptor 1): biochemical pActivity 4.9
- IMPA1 (inositol monophosphatase 1): biochemical pActivity 4.95
- HPGD (15-hydroxyprostaglandin dehydrogenase): biochemical pActivity 4.6
- TGR: biochemical pActivity 4.3
- RORC (RAR related orphan receptor C): biochemical pActivity 5.3
- FBXO3 (F-box protein 3): biochemical pActivity 5.8
- HTT (huntingtin): biochemical pActivity 5.9
- FFP: biochemical pActivity 4.25
